Signature: Brain_Castells09_424gebes
Species: Homo sapiens
Database: GeneSigDB
Description: Supplementary Table 1: The complete list of selected genes
Tissue: Brain
Study organism: Human
Platform: Custom cDNA Array
Source paper: PMID 19861896, SuppTable11

Genes (385):
RIPK1, CAPN1, EIF5, UPP1, RGS16, MMP2, RARRES2, CDK5, TWIST1, TPPP3, AC011357.1, IL27RA, VENTX, ANXA11, SPRY2, GAD1, ENO2, PRKCD, BBC3, ANXA4, ST6GAL1, ABLIM1, DCTD, DSP, DDB2,
HBEGF, IFITM3, MFSD2A, EHD2, PRKACB, PRELP, JAM2, DSCAM, MLF1, HSPA8, POLR1C, ACTN2, FOXM1, TCIM, RREB1, CTNNA2, PIGU, PTPRN, GPM6B, DNAJC13, MBTPS1, GHR, CHI3L1, NUDC, IL6ST,
SOX2-OT, SLITRK2, CDH3, PSAT1, CXXC5, LDB1, SCN3A, TIMM10, HILPDA, PCDH1, APLNR, PSD3, RETREG2, FOLR1, PPARGC1A, GJB2, GDI1, EBF1, HOXD13, TP53I11, TUBB3, SULT1A1, ATF1, SMAD4, ALCAM,
GPC3, MAL, HERPUD1, TOB1, GUCY1A1, GPX8, FAM89B, SMARCD3, CCN2, DNASE1L3, SLC1A2, AFAP1L1, FGFR4, RPS6, FRZB, LATS2, MTCL3, MAML2, PLK1, OLFML1, RAVER2, ITGA10, TUBA1A, DNAJC6, ITGA11,
CDA, MEGF6, MCM7, USP25, MRPL34, CPEB3, MED4, TSPAN13, S1PR3, SORBS3, NFATC3, SDC2, COL8A2, MGLL, TNFRSF11B, ZMYM6, KPNA4, TUBB4B, MGMT, NET1, HYAL1, TMEM185A, SH3GL3, THBS2, FAM8A1,
GFAP, SH3BP5, RALGDS, CDH2, CCND1, TNFAIP8, HK1, CMC2, NID2, IFITM2, PGM5, MYL9, VCL, PIK3C2B, OGN, GOLM1, TRIM22, SCG3, IGF1, CALCOCO1, CA2, RASA3, CX3CL1, ENTPD7, LTBP2,
PRORP, TNS2, PLA2R1, IGSF11, ATP6V0A1, STX12, FREM1, CRYAB, BCAS1, CCRL2, SAPCD2, NEURL1B, NUDT1, ALDOC, BNIP3, SLC26A2, EFEMP1, TNFSF11, STMN1, PIGB, PRDM2, LAMB2, CYP21A2, GPR153, TPI1,
ADORA2B, MYL12B, EFEMP2, CYP11A1, ITM2A, LAMP2, MCU, TMEM109, PIGT, FZD7, PTPRZ1, NRCAM, ZBTB18, CITED1, EXOSC10, BAALC, DNM1, KLF4, SATB1, ADIRF, PKP2, CCNG1, PDGFRL, DAXX, RND2,
LEPR, LRMDA, SPIN2B, SMOX, RTN4RL1, TRIM26, GCH1, TUBA4A, PTPRU, PLAGL1, CDH1, IGFBP6, SRI, PSMD14, MT2A, CERCAM, PTTG1, LPAR6, NEK6, ERBB3, GAS7, CCDC124, CLIP3, RRAGD, DHRS3,
MOK, SERPINA3, FZD1, MTOR, BRCA1, BMP4, ASTN1, TSPYL5, EGFLAM, JAK2, ANGPTL2, IGFBP7, PDGFD, ZFC3H1, PLEKHB1, ARL4D, C1orf21, FGD6, PSRC1, CTSD, CYB5A, CCL15, GPM6A, ALDH2, JUP,
MT3, PCLAF, ASNS, ALDH7A1, CDC42EP2, FNDC3A, CTNND2, MAOB, SIPA1L1, RP11-35N6.1, RAB31, SFRP2, ZDHHC5, NOVA1, ATAD1, PCOLCE, RALB, NCAM1, FGL2, PDE4B, CDH11, GSN, TUBA3D, ANAPC16, FZD4,
JAM3, ABHD12, SUPT5H, MARCKSL1, NUSAP1, H2AX, CNTN1, PCF11, TMCC2, TEK, MRGPRF, CXCL14, GPR17, CDK2AP1, CLIC2, TNC, AGT, PRDX1, ABHD14B, TNFAIP6, TUBB4A, NCAM2, MAD2L2, AOX1, CHL1,
NFE2L1, FCGRT, MGST1, LHX2, SLC2A1, THBS4, GPC6, GAS1, POLE4, ARHGEF5, CASP9, EML2, OAT, SULT1A4, ELAVL4, FYN, FBXL7, TMEM176B, MAFG, CNTNAP1, CCL2, BMI1, GRIK3, S1PR1, RRAS2,
TLE2, RPL10A, LAPTM4A, RAB33A, PNP, MT1F, HLF, DUSP22, MT1H, EIF4EBP2, SOCS2, SPIN1, APLN, TYRO3, TSPAN4, APC2, CRABP1, ECD, MYL12A, SCHIP1, OMD, DLK1, ATP6V0B, TGFBR3, NCOA6,
MAP7, UBE2C, PRKCH, CEP120, RGS13, LYPLAL1, RANGAP1, SP100, CAMK2N1, BMPR1A, MAPK8IP1, ITM2B, RAMP1, AP3M1, FABP7, PHLDB2, RPL10, ETV1, CCN3, NBN, SPOCK2, PROCR, ELMO1, CUL7, MAGEA12,
NTMT1, SPRR2C, ZNF618, THY1, KCNQ2, TMEM64, MFHAS1, KIF16B, FOXO1, GLI1
